Relations of Homo sapiens ARHGEF4 in MSigDB transcription factor motif sets, through Pathway Commons

ARHGEF4 has its expression controlled by ELK1; ETS2; LEF1; SPI1.